TTC39C-AS1
Homo sapiens, Enrichr library lncHUB lncRNA Co-Expression

Set type: genes whose expression correlates most with the named gene across public RNA-seq samples
Resource: https://amp.pharm.mssm.edu/lnchub/

Genes (100):
WDR38, ANKRD13C-DT, ATP5MK, SHFL, LRRC10B, RFXANK, SYSRN, LIN37, RIBC1, CCDC78, TCEA2, TREX1, OCEL1, MRPL34, PRSS58, PSENEN, NDUFB11, HAGH, DXO, MRPL23, CIMIP2A, PET100, POLR2I, NDUFA1, ATP5MJ,
CAPSL, NTHL1, DYDC2, LAMTOR2, CFAP184, DPM3, NAA38, UBL5, TMEM205, CNPY2, SCNM1, RAB4B, CFAP90, PAXX, ZNHIT1, NDUFA2, NDUFA3, HINT2, PRADC1, NPFF, IGFLR1, MORN2, RNASEK-C17orf49, SSR4, MRPL53,
GON7, TEKT2, PIERCE1, CCDC107, AURKAIP1, CFAP276, GADD45GIP1, TTC39C, NDUFA11, CFAP144, SPAG8, STX10, PRAF2, CFAP157, C22orf15, CUTA, CCDC142, POLR2J, ZNHIT2, FKBP2, TMEM258, COPE, ELOF1, EMC9, BLOC1S1,
MRPL55, MGMT, C19orf53, TMEM223, COX6B1, NDUFS8, FOXJ1, TZMP1, TRIR, NDUFB1, LENG1, IFI27L1, ABHD8, ELOB, NDUFV2, IFT43, ODAD1, RNF181, KRTCAP2, ATP5IF1, DNAAF1, NDUFB7, ROPN1L, TMA7, SEC61B
